Organism: Caenorhabditis elegans
Source: WormEnrichr library RNAi Phenotypes WormBase 2018
Set type: genes associated with a phenotype

Genes (24):
cyp-31A5, pept-1, smu-2, mdt-15, rab-5, sams-1, drsh-1, daf-16, pmt-1, chup-1, sbp-1, cyp-31A2, vps-34, lipl-4, vit-6, bec-1, let-363, cyp-31A3, acs-10, gpx-1, pha-4, atg-18, mgl-3, nhr-8

Set: lipid metabolism variant WBPhenotype:0000725
